Gene list: Myopia
Organism: Homo sapiens
Source: Harmonizome dataset HuGE Navigator Gene-Phenotype Associations
Set type: phenotype
Association: gene-phenotype associations by automated GWAS curation
Measurement: genetic association by text-mining
A refractive error characterized by the inability to see farther objects clearly. (Human Disease Ontology, DOID_11830)

Genes (110):
- TOX (thymocyte selection associated high mobility group box)
- RDH8 (retinol dehydrogenase 8)
- MMP2 (matrix metallopeptidase 2)
- FMOD (fibromodulin)
- VIPR2 (vasoactive intestinal peptide receptor 2)
- BDNF (brain derived neurotrophic factor)
- TENT4A (terminal nucleotidyltransferase 4A)
- IRX2 (iroquois homeobox 2)
- RARB (retinoic acid receptor beta)
- MMP9 (matrix metallopeptidase 9)
- BICC1 (BicC family RNA binding protein 1)
- CYP19A1 (cytochrome P450 family 19 subfamily A member 1)
- CRYBA4 (crystallin beta A4)
- LUM (lumican)
- HTRA1 (HtrA serine peptidase 1)
- UMODL1 (uromodulin like 1)
- MIR100HG (mir-100-let-7a-2-mir-125b-1 cluster host gene)
- MMP13 (matrix metallopeptidase 13)
- SOX2 (SRY-box transcription factor 2)
- MIPEP (mitochondrial intermediate peptidase)
- LAMA2 (laminin subunit alpha 2)
- BMP2K (BMP2 inducible kinase)
- FGF2 (fibroblast growth factor 2)
- MMP10 (matrix metallopeptidase 10)
- RDH5 (retinol dehydrogenase 5)
- LAMA1 (laminin subunit alpha 1)
- DCN (decorin)
- MIR4660 (microRNA 4660)
- MFRP (membrane frizzled-related protein)
- FBN1 (fibrillin 1)
- GJD2 (gap junction protein delta 2)
- CACNA1D (calcium voltage-gated channel subunit alpha1 D)
- MMP11 (matrix metallopeptidase 11)
- ZIC2 (Zic family zinc finger 2)
- OPTC (opticin)
- GRM6 (glutamate metabotropic receptor 6)
- GC (GC vitamin D binding protein)
- MMP1 (matrix metallopeptidase 1)
- CFI (complement factor I)
- PDE11A (phosphodiesterase 11A)
- PTPRR (protein tyrosine phosphatase receptor type R)
- MET (MET proto-oncogene, receptor tyrosine kinase)
- VEGFA (vascular endothelial growth factor A)
- IGF1 (insulin like growth factor 1)
- MSRA (methionine sulfoxide reductase A)
- CHRM1 (cholinergic receptor muscarinic 1)
- PRIMPOL (primase and DNA directed polymerase)
- MYP2 (myopia 2 (high grade, autosomal dominant))
- TAFA1 (TAFA chemokine like family member 1)
- SCO2 (synthesis of cytochrome C oxidase 2)
- ZC3H11B (zinc finger CCCH-type containing 11B)
- TGIF1 (TGFB induced factor homeobox 1)
- TGFB1 (transforming growth factor beta 1)
- COL18A1 (collagen type XVIII alpha 1 chain)
- COL2A1 (collagen type II alpha 1 chain)
- MMP8 (matrix metallopeptidase 8)
- SHISA6 (shisa family member 6)
- C1QTNF9B (C1q and TNF related 9B)
- RARA (retinoic acid receptor alpha)
- FGF10 (fibroblast growth factor 10)
- EGR1 (early growth response 1)
- MYOC (myocilin)
- RASGRF1 (Ras protein specific guanine nucleotide releasing factor 1)
- TIMP1 (TIMP metallopeptidase inhibitor 1)
- COL8A1 (collagen type VIII alpha 1 chain)
- BMP2 (bone morphogenetic protein 2)
- IRX1 (iroquois homeobox 1)
- CCT5 (chaperonin containing TCP1 subunit 5)
- CFH (complement factor H)
- DEPDC4 (DEP domain containing 4)
- BMP3 (bone morphogenetic protein 3)
- GRIA4 (glutamate ionotropic receptor AMPA type subunit 4)
- NYX (nyctalopin)
- MYP4 (myopia 4 (high grade, autosomal dominant))
- BLTP3B (bridge-like lipid transfer protein family member 3B)
- HGF (hepatocyte growth factor)
- CTNND2 (catenin delta 2)
- MTOR (mechanistic target of rapamycin kinase)
- ZEB2 (zinc finger E-box binding homeobox 2)
- PPP1R3B (protein phosphatase 1 regulatory subunit 3B)
- VDR (vitamin D receptor)
- MMP3 (matrix metallopeptidase 3)
- COL11A1 (collagen type XI alpha 1 chain)
- CCDC190 (coiled-coil domain containing 190)
- PDGFRA (platelet derived growth factor receptor alpha)
- PLOD1 (procollagen-lysine,2-oxoglutarate 5-dioxygenase 1)
- HSD17B1 (hydroxysteroid 17-beta dehydrogenase 1)
- SERPINF1 (serpin family F member 1)
- ZBTB14 (zinc finger and BTB domain containing 14)
- ARMS2 (age-related maculopathy susceptibility 2)
- ACTC1 (actin alpha cardiac muscle 1)
- SIX6 (SIX homeobox 6)
- SNTB1 (syntrophin beta 1)
- MYP15 (myopia 15)
- PPFIA2 (PPFI scaffold protein A2)
- HSD3B1 (hydroxy-delta-5-steroid dehydrogenase, 3 beta- and steroid delta-isomerase 1)
- COL1A1 (collagen type I alpha 1 chain)
- PAX6 (paired box 6)
- MYP3 (myopia 3 (high grade, autosomal dominant))
- EPYC (epiphycan)
- SRD5A2 (steroid 5 alpha-reductase 2)
- ACAN (aggrecan)
- KCNQ5 (potassium voltage-gated channel subfamily Q member 5)
- TGFB2 (transforming growth factor beta 2)
- CYP17A1 (cytochrome P450 family 17 subfamily A member 1)
- SH3GL2 (SH3 domain containing GRB2 like 2, endophilin A1)
- PRSS56 (serine protease 56)
- MYP10 (myopia 10)
- ZNF644 (zinc finger protein 644)
- BMP4 (bone morphogenetic protein 4)
